Organism: Homo sapiens
Source: miEAA, miRTarBase mature

microRNAs (59):
- hsa-miR-1229-3p
- hsa-miR-1273h-3p
- hsa-miR-154-3p
- hsa-miR-190a-3p
- hsa-miR-19a-3p
- hsa-miR-200a-5p
- hsa-miR-200b-5p
- hsa-miR-219a-1-3p
- hsa-miR-25-3p
- hsa-miR-302b-5p
- hsa-miR-302d-5p
- hsa-miR-3126-5p
- hsa-miR-3127-3p
- hsa-miR-3155a
- hsa-miR-3155b
- hsa-miR-32-5p
- hsa-miR-3616-3p
- hsa-miR-363-3p
- hsa-miR-367-3p
- hsa-miR-3678-3p
- hsa-miR-369-3p
- hsa-miR-374a-5p
- hsa-miR-374b-5p
- hsa-miR-3909
- hsa-miR-410-3p
- hsa-miR-4279
- hsa-miR-4436b-3p
- hsa-miR-4438
- hsa-miR-4632-5p
- hsa-miR-4639-3p
- hsa-miR-4656
- hsa-miR-4712-3p
- hsa-miR-484
- hsa-miR-487a-3p
- hsa-miR-5011-5p
- hsa-miR-511-5p
- hsa-miR-548at-5p
- hsa-miR-561-3p
- hsa-miR-5692b
- hsa-miR-5692c
- hsa-miR-571
- hsa-miR-654-3p
- hsa-miR-6735-5p
- hsa-miR-6749-3p
- hsa-miR-6755-3p
- hsa-miR-6756-3p
- hsa-miR-6777-3p
- hsa-miR-6830-3p
- hsa-miR-6845-3p
- hsa-miR-6852-3p
- hsa-miR-6873-5p
- hsa-miR-6875-5p
- hsa-miR-6879-5p
- hsa-miR-7-5p
- hsa-miR-7161-3p
- hsa-miR-760
- hsa-miR-7843-5p
- hsa-miR-92a-3p
- hsa-miR-92b-3p

microRNA set: PMEPA1
